# gonadotropin-releasing hormone receptor activity

Organism: Sus scrofa
Source: Gene Ontology annotations
Aspect: molecular function
Evidence codes: IBA biological aspect of ancestor

Combining with gonadotropin-releasing hormone to initiate a change in cell activity. Gonadotropin-releasing hormone (GnRH) is a peptide hormone responsible for the release of follicle-stimulating hormone (FSH) and luteinizing hormone (LH) from the anterior pituitary. GnRH is synthesized and released by the hypothalamus.

Genes annotated directly (3):
- GNRHR (gonadotropin releasing hormone receptor): enables, IBA
- GNRHR2 (gonadotropin releasing hormone receptor 2): enables, IBA
- GPR173 (G protein-coupled receptor 173): enables, IBA

Identifier: GO:0004968
Synonyms: GnRH receptor activity; gonadotrophin-releasing hormone receptor activity
Parent terms: is a G protein-coupled receptor activity; is a protein-hormone receptor activity
